negative regulation of cell cycle G2/M phase transition
Arabidopsis thaliana, Gene Ontology annotations

Any signaling pathway that decreases or inhibits the activity of a cell cycle cyclin-dependent protein kinase to modulate the switch from G2 phase to M phase of the cell cycle.

Identifier: GO:1902750
Synonyms: down regulation of cell cycle G2/M phase transition; down-regulation of cell cycle G2/M phase transition; downregulation of cell cycle G2/M phase transition
Parent terms: is a negative regulation of cell cycle phase transition; is a regulation of cell cycle G2/M phase transition
Regulates: negatively regulates cell cycle G2/M phase transition
Child terms with annotated genes: negative regulation of G2/M transition of mitotic cell cycle (9)
Aspect: biological process
Evidence codes: IMP mutant phenotype

Genes annotated directly (1):
- WEE1 (WEE1-like kinase): acts upstream of or within, IMP PMID:17209125

Further genes annotated to more specific terms (9):
- AT5G52950 (LIM domain protein)
- BARD1 (breast cancer associated RING 1)
- AT3G02860 (zinc ion binding protein)
- AT5G63690 (Nucleic acid-binding, OB-fold-like protein)
- MRE11 (DNA repair and meiosis protein (Mre11))
- AT1G77620 (P-loop containing nucleoside triphosphate hydrolases superfamily protein)
- BRCA1 (breast cancer susceptibility1)
- NBS1 (nijmegen breakage syndrome 1)
- ATRAD17 (RADIATION SENSITIVE 17)
